Organism: Mus musculus
Source: Alliance of Genome Resources disease annotations
Evidence codes: IEA electronic annotation

Associated genes (1):
- Rpl10 (ribosomal protein L10): implicated via orthology, IEA based on RPL10 (Hsa)

Disease: syndromic X-linked mental retardation 35
A syndromic X-linked intellectual disability that has material basis in mutation in the RPL10 gene on chromosome Xq28.
Identifier: DOID:0080241
Synonyms: INTELLECTUAL DEVELOPMENTAL DISORDER, X-LINKED, SYNDROMIC 35; INTELLECTUAL DISABILITY, X-LINKED, SYNDROMIC, 35; MRXS35; syndromic X-linked intellectual developmental disorder 35; syndromic X-linked intellectual disability 35
Parent terms: is a syndromic X-linked intellectual disability; is a X-linked recessive disease
